3-galactosyl-N-acetylglucosaminide 4-alpha-L-fucosyltransferase activity
Homo sapiens, Gene Ontology annotations

Catalysis of the reaction: GDP-L-fucose + beta-D-galactosyl-(1,3)-N-acetyl-D-glucosaminyl-R = GDP + beta-D-galactosyl-(1,3)-[alpha-L-fucosyl-(1,4)]-N-acetyl-D-glucosaminyl-R.

Identifier: GO:0017060
Parent terms: is a fucosyltransferase activity
Aspect: molecular function
Evidence codes: EXP inferred from experiment; IDA direct assay; IEA electronic annotation; IMP mutant phenotype; TAS traceable author statement

Genes annotated directly (2):
- FUT3 (fucosyltransferase 3 (Lewis blood group)): enables, IMP PMID:10211701; IMP PMID:11058871; IDA PMID:1740457; IDA PMID:1977660; 3 more
- FUT5 (fucosyltransferase 5): enables, IDA PMID:14718375; IDA PMID:1740457; EXP PMID:7721776; IDA PMID:9737988; 1 more
